plasma membrane bounded cell projection organization (GO:0120036)
Drosophila melanogaster, FlyEnrichr library GO Biological Process 2018

Set type: genes annotated to a Gene Ontology biological process

Genes (22):
Bug22 Cdc42 CG14995 CG15208 CG3062 CG7352 CG7886 chp dati fry in M6 Manf Myo61F ovo PQBP1 Rac1 sky Spn stai tau tilB
